GO term: vesicle lumen
Species: Dictyostelium discoideum
Database: Gene Ontology annotations
Description: The volume enclosed by the membrane or protein that forms a vesicle.
Identifier: GO:0031983
Parent terms: is a organelle lumen; part of vesicle
Child terms with annotated genes: cytoplasmic vesicle lumen (5)
Aspect: cellular component
Evidence codes: IDA direct assay; ISS sequence or structural similarity

Genes annotated directly (5):
- alyD-1 (hypothetical protein): located in, ISS PMID:15640146
- alyA (hypothetical protein): located in, IDA PMID:15640146
- alyB (hypothetical protein): located in, ISS PMID:15640146
- alyD-2 (hypothetical protein): located in, ISS PMID:15640146
- alyC (hypothetical protein): located in, ISS PMID:15640146
